miR-542-3p (seed GUGACAG)
Homo sapiens, TargetScanHuman 8.0

Members: hsa-miR-542-3p UGUGACAGAUUGAUAACUGAAA

Method: default predictions from seed matches in 3' UTRs; a lower score predicts stronger repression

Cumulative weighted context++ score -0.4 or lower (22):
AC012215.1, AC140061.12, CNTD1, COLGALT2, DDI2, GRIN2B, HAPLN4, ILK, KMT2E, NUP62CL, NXPH2, OTUB1, PABIR3, PFKM, R3HDM2, RP11-362K2.2, SLC48A1, TMEM65, TPM1, UBE2E1, XKR4, YPEL5

Score from -0.4 to -0.2 (84):
AGO1, ALCAM, ANGEL2, ARHGEF39, ASRGL1, B3GNT5, BRK1, CACUL1, CAPRIN1, CCDC71L, CDC5L, CDON, CEP57L1, CKLF-CMTM1, CLCN2, CMTM1, COPS2, CTCF, DCBLD2, DEDD2, EDEM3, EEF1A1, ELAPOR2, ELAVL2, ELF2,
ELP4, ETS1, FBXO9, FHOD3, FYCO1, FYTTD1, GDNF, GPRIN1, HIPK3, HMG20A, HRK, HSPBAP1, INTS5, KCMF1, KLHL14, LIPH, MAGI2, MAP7, MID1, MMP24, MYLIP, NOP2, NPFFR1, OTUB2, PARP12,
PCED1A, POU6F2, PPP1R15B, PRADC1, PRCD, PUM2, PWP1, RAB13, RIC3, RNF125, RPS6KA4, SH3BP5, SH3KBP1, SLC25A16, SLC30A6, SLC71A1, SMIM14, SPRED1, STRN3, STX7, SUN2, SYS1, TBPL1, TMEM167A, TSC22D1,
U2SURP, UBE2G1, USP25, VAPB, VASH2, VPS36, YME1L1, YOD1, ZNF618

Score weaker than -0.2, or not scored (246):
RPP14, MAP3K11, KLB, SLF1, PELI2, RBM15B, MMP16, FAF1, DBNL, VASP, UNC5D, NAT10, KLHL23, ZBTB14, CSRNP3, CCL22, NUDT5, LSAMP, MSN, SLC22A3, ANGPT2, CNNM4, DCX, NRXN3, FBXL20,
GTF3C2, ZBTB43, TBL2, NOMO2, CDX2, NHSL2, NDUFB9, KLF12, PPP2R1A, ZNF366, SRSF1, SLC24A2, SPTBN1, TET3, COLQ, MYH9, CC2D1B, CBL, RNF20, SMAD9, MAGEB10, MAP1B, CCNG2, BCLAF1, JADE2,
SCN1A, MELK, NAV1, BTAF1, SLC13A5, ALX1, CBX6, RAB11A, TMEM106A, ATP6V0A2, COA7, H2BC17, SIX3, PCP4L1, RAB2A, MEX3C, RCHY1, ELOVL6, PTEN, FGB, NCKAP1, SEC61A1, SAMD12, C6orf120, SDK1,
LRRC59, MFHAS1, FMN1, PLGRKT, TCEANC2, NOMO1, PCDH1, KCNH1, APBB2, MSH6, BTG1, GPATCH2L, SYNM, SYNPO2, ADO, SCARB2, HS2ST1, ANKRD52, CREBRF, GXYLT1, PLEKHA6, ANKRD33B, HMGB3, TNPO3, ABHD15,
AHCY, DPP10, SMURF2, NEBL, TMEM237, KCNE4, CDIP1, CAMK4, MEGF11, DNAJB2, SLC2A3, LPP, LASP1, TSPAN18, CNNM1, HIF1AN, TSC22D2, DBT, IRS4, TVP23A, SERTAD4, AP5M1, PDE4D, SH2B3, EIF5,
CUX2, EHD3, CDK14, SP8, PLEKHA8, RBPMS, ENAH, NFATC2, MARCHF3, PCNX1, BNC2, AKAP11, GRSF1, CBX5, EPB41L1, HFE, NOMO3, PIGR, GRM5, SPTBN2, ASXL2, KDM3A, MFF, CPE, C1orf21,
AGO3, ACVR1C, RGP1, RNF216, SOX17, GBA1, SORCS3, TSPAN14, PPP1CB, AP3D1, HNRNPU, TLN2, MGAT5, F8, FUT4, EMSY, OMA1, FEM1C, SLC12A2, ATG2A, ATP2A1, PRKAB1, SAMD14, NRL, SLC39A10,
SRRM4, STYX, PHB2, HIF1A, TLR4, ROBO1, FBXL3, MMAB, FAM161A, TMEM132E, IRF1, BMP7, SLC6A6, ZFP14, MORC3, SRI, PLEKHM3, YY1, EIF1, RUNX1T1, TRNP1, IRAG1, ZNF576, STC2, DDX46,
SH2D4B, PCDH17, NCOR1, C2CD2, CEP15, C1orf52, SIX1, FGF12, NOVA1, FBN1, LSM11, PGP, PLXNA2, POU3F1, DNAJA2, SRGAP2, TMEM107, AVPI1, ESRP2, MED13, PABIR1, GLIS3, ZNF148, ATP8A2, VEZT,
SPAG9, DDX31, ATG4A, PTGR3, PAK3, C1GALT1, ITGB8, FLRT3, PPP1R12B, PTPRT, GUCY1A2, PAQR3, HNF1A, RANBP10, MAPK1IP1L, S1PR1, PLPPR4, CSNK1A1, PSD3, STRN, TRIM66
